Disease: Silver-Russell syndrome
Species: Xenopus tropicalis
Database: Alliance of Genome Resources disease annotations
Description: A physical disorder that is characterized by severe intrauterine growth retardation, poor postnatal growth, craniofacial features such as a triangular shaped face and a broad forehead, body asymmetry, and a variety of minor malformations.
Identifier: DOID:14681
Synonyms: RSS; Silver Russell dwarfism; SRS
Parent terms: is a chromosomal disease; is a physical disorder; is a syndrome; is a Multiple Abnormalities; is a Dwarfism; is a Craniofacial Abnormalities
Evidence codes: IEA electronic annotation

Associated genes (4):
- hmga2 (high mobility group AT-hook 2): implicated via orthology, IEA based on HMGA2 (Hsa), Hmga2 (Mmu)
- grb10 (growth factor receptor bound protein 10): implicated via orthology, IEA based on Grb10 (Mmu)
- igf2 (insulin like growth factor 2): implicated via orthology, IEA based on IGF2 (Hsa)
- plag1 (PLAG1 zinc finger): implicated via orthology, IEA based on PLAG1 (Hsa)
